# congenital myopathy 22B

Organism: Drosophila melanogaster
Source: Alliance of Genome Resources disease annotations
Evidence codes: IEA electronic annotation

A congenital myopathy that is characterized by in utero onset of severe muscle weakness manifest as fetal akinesia and that has material basis in homozygous or compound heterozygous mutation in the SCN4A gene on chromosome 17q23.

Associated genes (1):
- para (paralytic): implicated via orthology, IEA based on SCN4A (Hsa)

Identifier: DOID:0081355
Synonyms: CMYO22B; CMYP22B; congenital myopathy 22B, severe fetal
Parent terms: is a autosomal recessive disease; is a congenital myopathy
